MORC3
Homo sapiens, miEAA, miRTarBase mature

microRNAs (18):
hsa-miR-101-3p hsa-miR-30d-3p hsa-miR-622 hsa-miR-155-5p hsa-miR-545-5p hsa-miR-92a-3p hsa-miR-21-5p hsa-miR-144-3p hsa-miR-584-5p hsa-miR-197-3p hsa-miR-5700 hsa-miR-30a-3p hsa-miR-218-2-3p hsa-miR-758-5p hsa-miR-30e-3p hsa-miR-153-3p hsa-miR-92b-3p hsa-miR-32-5p
